Organism: Homo sapiens
Source: Enrichr library Rare Diseases AutoRIF ARCHS4 Predictions
Set type: genes associated with a disease
Resource: https://amp.pharm.mssm.edu/geneshot/

Genes (200):
SCAF1, TP53INP2, PRKACA, NACC2, MINK1, PRRC2A, PACS2, MTURN, GNAO1, NRBP2, SPTBN1, NUMA1, NDST1, PPP2R2C, ABCA2, AK5, PAQR6, ATP1A1, SNPH, SMG5, CTIF, MAP4, SEPTIN5, DAB2IP, RUSF1,
EXOC7, SGSM2, COL16A1, GNB1, DLG4, RAB5B, ZSWIM8, ARF3, THRA, SH3PXD2A, ADD1, PI4KA, SYN1, MBP, PPP1R12C, SPTBN2, DKK3, RUSC2, CDK18, RALGDS, ACAP3, HECTD4, PPP2R5B, TOLLIP, DNAJC5,
RRBP1, MAP3K10, ARHGEF17, CHD3, SREBF2, PKD1P1, SPTAN1, ACO2, CADM3, RP11-958N24.1, ATP2A2, COBL, LRP1, SLC25A23, ACTN4, TLE5, PAFAH1B1, ZCCHC24, HSPA12A, CERCAM, RP5-1187M17.10, BRSK1, PTPA, ARHGEF11, SFXN3,
TMEM184B, ZER1, PLEKHB1, KLC2, BCL2L2, ITPK1, ATP1A3, ATRN, NGEF, CALM3, PTPN23, RAI1, CAMKK2, PKD1, HCN2, MLLT1, IGSF8, GPC1, FAM168B, MAPK8IP3, GNA11, DNAJB2, NFASC, EPB41L1, ANKRD52,
APP, KCNJ9, SUPT6H, TPPP, TEF, GIT1, APLP1, GPRC5B, UPF1, NCS1, KIF1C, PPP3R1, KDM5C, SEPTIN4, CORO2B, ZBTB4, MTSS2, PLEKHM2, BOK, CAMTA2, DNM1, MICAL3, CEP170B, AGAP3, FAIM2,
PLXNB2, ATN1, CLSTN3, KIF1A, MPRIP, MAPRE3, LGI3, LYNX1, CLPTM1, GDI1, ZC3H7B, CDC42BPB, MAP1A, PIP5K1C, TOM1L2, CNOT12, DAAM2, ATXN7L3, TBC1D9B, NFIC, TNPO2, SASH1, DIRAS1, GNL1, CLIP3,
NISCH, TEX261, NUCB1, PRRC2B, DYNC1LI2, LAMB2, SH3GLB2, PRNP, ARHGEF25, NCDN, NCOR2, SDF4, ASPNAT, ABR, ADORA1, PITPNM1, TAOK2, SORT1, LMTK3, CLIP2, ADGRB2, FGF1, SBF1, MAPK8IP1, MEGF8,
AGPAT3, MTCL2, GABBR1, SKI, DCTN1, SIN3B, PTGDS, SEC16A, HIP1R, PLXNB3, NFIX, ARHGAP21, YWHAG, CNTNAP1, INF2, HDLBP, GBF1, NDRG2, PDZD4, ARHGAP35, ABL1, GAS7, FAM168A, NDRG4, NFE2L1

Gene set: Arthrogryposis spinal muscular atrophy
